Organism: Caenorhabditis elegans
Source: Alliance of Genome Resources disease annotations
Evidence codes: IEA electronic annotation

Associated genes (1):
- ifta-1 (Anaphase-promoting complex subunit 4-like WD40 domain-containing protein): implicated via orthology, IEA based on WDR35 (Hsa)

Disease: cranioectodermal dysplasia 2
A cranioectodermal dysplasia that has material basis in compound heterozygous mutation in the WDR35 gene on chromosome 2p24.
Identifier: DOID:0080804
Synonyms: CED2
Parent terms: is a cranioectodermal dysplasia
